PMC4172779-13048 2014 87 MOESM1 ESM.pdf-145-C9orf90 NAIF1
Homo sapiens, Enrichr library Rummagene transcription factors

Study: PMC4172779
Set type: gene sets mined from supplementary tables of open-access papers
Resource: https://rummagene.com/

Genes (29):
TIGD3, ZNF804B, MED19, TBATA, HNRNPA3, CCNY, CALHM4, MTIF3, YPEL4, SPATA19, GSX1, MICU2, CYB561A3, FAM171A1, CERS3, TLCD5, PLAC9, SLC37A2, DOK6, CES5A, OOSP2, MRPL21, TYSND1, ADGRG5, RTL3,
ALKBH3, HEPACAM, ANO5, DLEU7
